Organism: Homo sapiens
Source: CellMarker 2.0
Tissue: Cortex
Condition: normal

Marker genes (3):
- OLIG2 (oligodendrocyte transcription factor 2): experiment (PMID 34675437)
- OLIG1 (oligodendrocyte transcription factor 1): experiment (PMID 34675437)
- PDGFRA (platelet derived growth factor receptor alpha): experiment (PMID 34675437)

Cell type: Oligodendrocyte progenitor cell, Cortex
Cell Ontology: CL:0002453
Papers: Human ALS/FTD brain organoid slice cultures display distinct early astrocyte and targetable neuronal pathology. Nature neuroscience 2021 (PMID 34675437)
